Organism: Homo sapiens
Source: miEAA, miRTarBase mature

microRNAs (29):
hsa-miR-362-3p hsa-miR-369-3p hsa-miR-211-3p hsa-miR-329-3p hsa-miR-3127-5p hsa-miR-6814-5p hsa-miR-374c-5p hsa-miR-1976 hsa-miR-6778-3p hsa-miR-6791-3p hsa-miR-6727-3p hsa-miR-6754-5p hsa-miR-4270 hsa-miR-3941 hsa-miR-6787-3p hsa-miR-4441 hsa-miR-5571-5p hsa-miR-577 hsa-miR-1247-3p hsa-miR-6747-3p hsa-miR-603 hsa-miR-8485 hsa-miR-4722-3p hsa-miR-6836-3p hsa-miR-5001-3p
hsa-miR-6829-3p hsa-miR-4279 hsa-miR-655-3p hsa-miR-498-5p

microRNA set: ETFDH
